MP_DOUBLE_URETER
Mus musculus, MSigDB 2026.2.Mm, Mammalian Phenotype Ontology

two ureters open separately into the renal pelvis superiorly and drain separately into the urinary bladder or genital tract; if two ureteral buds arise from the Wolffian duct, a duplex kidney with complete ureteral duplication ensues where the additional ureter may result in a ureterocele, or an ectopic ureter

Exact source: MP:0011493

Members (17):
4933434E20Rik, Agtr2, Smg9, Plxnb2, B9d2, Slc25a20, Zng1, Vamp5, Chst11, Pax2, Sh3pxd2a, Zmym2, Lzts2, Nfia, Npat, Adamts18, Greb1l
